Endothelial cell, Auditory cortex
Homo sapiens, CellMarker 2.0

Cell Ontology: CL:0000115
Papers: Single-nucleus RNA sequencing of mouse auditory cortex reveals critical period triggers and brakes. Proceedings of the National Academy of Sciences of the United States of America 2020 (PMID 32404418)
Tissue: Auditory cortex
Condition: normal

Marker genes (1):
- CLDN5 (claudin 5): experiment (PMID 32404418)
